corpus callosum agenesis-intellectual disability-coloboma-micrognathia syndrome
Homo sapiens, Rat Genome Database disease ontology annotations

A syndromic X-linked intellectual disability characterized by agenesis of the corpus callosum, intellectual disability, ocular coloboma, micrognathia, sensorineural hearing loss, skeletal anomalies, and short stature that has material basis in mutation in the IGBP1 gene on chromosome Xq13.1.

Identifier: DOID:0060816
Synonyms: agenesis of corpus callosum with impaired intellectual development, ocular coloboma, and micrognathia; agenesis of corpus callosum with mental retardation, ocular coloboma and micrognathia; Graham-Cox syndrome; IGBP1-related condition; MENTAL RETARDATION, X-LINKED, SYNDROMIC 28; MRXS28
Parent terms: is a syndromic X-linked intellectual disability; is a coloboma; is a Agenesis of Corpus Callosum; is a Micrognathism
Evidence codes: EXP inferred from experiment; IAGP association of genotype and phenotype

Genes annotated directly (1):
- IGBP1 (immunoglobulin binding protein 1): EXP from CTD; IAGP from OMIM; IAGP from ClinVar PMID:25741868; 1 more
